Organism: Homo sapiens
Source: miEAA, NPInter mature

microRNAs (3):
- hsa-miR-3167
- hsa-miR-339-5p
- hsa-miR-876-5p

microRNA set: NONHSAG039763
